Organism: Homo sapiens
Source: Enrichr library DisGeNET
Set type: genes associated with a disease
Resource: https://www.disgenet.org

Genes (9):
ANTXR2, CDA, CES1, CES2, ELN, ENOSF1, SLC6A4, TYMS, VWF

Gene set: Hyalinosis, Systemic
